Transcription factor: ZNF470 (zinc finger protein 470)
Species: Homo sapiens
Database: ChEA3 tissue library, colon
Content: genes co-expressed with the factor in samples of this tissue

Co-expressed genes (300):
KCNB1, UNC80, ZNF891, ZNF382, ZNF527, GALR1, GADL1, AL023806.1, WTIP, MAGI2, PKD1L2, STK33, FAM228B, HNRNPA1P54, HTN1, CYB5R5, SSTR2, CCDC122, FAM241A, CTD-2554C21.2, FGF13, INTU, GTF2IP7, ZNF562, LDHAL6CP,
KYNU, PUS7L, OLA1P3, TTC7B, ADCY2, RP11-9J18.1, ZNF445, FRRS1L, C8orf34, KLRD1, KIR3DX1, CCDC30, AC008072.1, ZNF670-ZNF695, CLN5, WHAMMP2, POU5F2, SCAND2P, LCLAT1, SEC14L6, TIGD1, RP11-169L17.3, ZSCAN30, EFCAB3, ZNF480,
ZNF383, FRK, C2orf92, KIAA2012, AKR1B15, KIF6, TOGARAM2, TTC34, ADAM32, TEX9, OR7D2, ANKRD20A19P, EFCAB6, ZNF549, ZNF765, WHAMMP3, RP11-455G16.1, MCF2L2, CCDC144A, ZNF419, CFAP221, NANOG, ZNF471, ZNF571, CCDC125,
EYS, CA5B, MTO1, SLC16A10, CFAP251, ASPA, TRMT9B, CYP46A1, ZDHHC15, RPAP2, DENND2C, CFAP69, TPTE2P2, PGBD4, WDPCP, TCTN1, ZFP82, PLEKHA5, ZFP14, POTEC, EPPIN, NFX1, TMC2, ZNF26, SLC7A14,
SCD5, RPS6KA5, ZNF542P, KCNA7, KCNMB3, FAM227A, ZNF850, MTRFR, ERVW-1, ARL10, NPFFR1, AP002962.1, NEGR1, SLC4A8, RP11-307A17.2, ZNF788P, ZNF37BP, PLEKHD1, MIPOL1, UNC13C, ZNF333, L3MBTL4, ZNF667, ASB3, ZNF675,
AP4S1, ZNF605, YWHAQP5, CACNB4, HELB, MLANA, FAM47E, RP11-484L7.2, ATP6V0A2, TMEM213, CFAP74, OPRM1, RP11-586D19.1, APOL4, ZNF37A, SRD5A1, MPPED2, CYSLTR1, SAG, SRGAP1, ATXN3, ZNF774, SLC1A6, TMEM116, SLC35E3,
RP11-453N18.1, ACBD7, OPA3, XRCC2, PCDHA4, RILPL1, CTD-2311M21.2, TMEM192, SLC22A25, HYDIN, CTCFL, HTN3, MYLK3, TPH2, C2orf81, FTO, SPATA6L, SVOP, CCDC169, ZNF568, ZNF780A, RP5-1000K24.2, USP8, TRIM73, ST8SIA5,
RP11-646I6.3, SHISA9, MORC4, DRC8, TYW5, MAS1, SLFN12L, CSPG4P12, PLA2G2C, CACNA1A, DELEC1, ZNF726, CYP4F8, ZNF493, HTRA4, SLITRK5, FBXO15, ZC3H11D, ORC4, AC008132.13, PDE11A, ARHGAP28, ZNF611, KCNV1, TCF23,
RDH16, GVQW1, NTRK3, NEDD4, CSMD3, DNAL1, SZT2, TRAPPC3L, PRDM5, MGAT4C, SCART1, SPTLC3, GPR137C, TMEM212, ZBTB8B, RNF115, DMAC2L, ZNF506, RP5-1063M23.3, SLC47A1, RP11-124L9.2, GRM6, NME7, ZNF486, ZNF583,
SCRG1, KCNG4, ZNF225, LRCH3, CEP89, PDE4DIP, ZNF626, ATP5F1AP10, ABCA9, GPALPP1, PARP15, PLEKHA1, ANKLE1, KIAA1328, SLC19A4P, CFAP92, SFXN2, TCAF2, CCDC144BP, ZNF426, NXNL2, PAAF1, METTL8, PPP5D1P, TERB1,
ZNF8, PPIAL4G, MPV17L, A2ML1, RGSL1, RP11-111M22.2, XKR4, TPTEP1, ICA1L, ODF2L, CTB-167G5.6, TMPRSS11B, ADAMTS16, ZYG11A, LYRM7, CFAP107, CFL1P1, ANKRD20A3P, EFCAB12, GTF2IP11, CRPPA, TNR, L2HGDH, ZNF793, IQCF3,
TSPAN10, NEK5, DYNAP, FAM153CP, ADGRD2, PDE6A, SHC4, VWA5B1, CEACAM22P, ZFP42, CYP1A2, FBXW12, AC000367.1, CCDC38, DNAJC18, ADAMTSL3, RHD, CIMIP5, PINLYP, TNFRSF9, SLC4A5, STRC, PATE4, MAB21L3, TPTE
